microRNA set: calcium export from the mitochondrion (GO:0099093)
Species: Mus musculus
Database: miEAA, GO Annotations indirect mature

microRNAs (11):
- mmu-miR-10a-5p
- mmu-miR-10b-5p
- mmu-miR-1192
- mmu-miR-1195
- mmu-miR-1199-5p
- mmu-miR-3089-5p
- mmu-miR-339-5p
- mmu-miR-495-3p
- mmu-miR-665-3p
- mmu-miR-706
- mmu-miR-804
